regulation of gastrulation
Drosophila melanogaster, Gene Ontology annotations

Any process that modulates the rate or extent of gastrulation. Gastrulation is the complex and coordinated series of cellular movements that occurs at the end of cleavage during embryonic development of most animals.

Identifier: GO:0010470
Parent terms: is a regulation of anatomical structure morphogenesis; is a regulation of embryonic development
Regulates: regulates gastrulation
Child terms with annotated genes: regulation of apical constriction involved in ventral furrow formation (3); positive regulation of gastrulation (1)
Aspect: biological process
Evidence codes: IDA direct assay; IMP mutant phenotype

Genes annotated directly (5):
- cta (concertina): involved in, IMP PMID:26780298
- Gbeta13F (G protein beta subunit 13F): involved in, IMP PMID:26780298
- Ggamma1 (G protein gamma subunit 1): involved in, IMP PMID:26780298
- SelG (Selenoprotein G): involved in, IDA PMID:11493597
- smog (smog): involved in, IMP PMID:26780298

Further genes annotated to more specific terms (4):
- CG14427 (uncharacterized protein)
- Rab35 (Rab35)
- tsl (torso-like)
- zld (zelda)
